# NCOA1 (nuclear receptor coactivator 1)

Organism: Homo sapiens
Source: ChEA3, ReMap ChIP-seq library
Content: genes near the strongest ChIP-seq peaks of the factor, merged over experiments

Putative targets (1453):
RNU7-14P, ZNF217, LINC01754, ZMYND8, BCAS4, RNU6-497P, RNU6-563P, NACA2, RIPOR3, PARD6B, NCOA3, BCAS1, MIR4756, LINC01999, RNU1-108P, RNU6-450P, USP32, CHCT1, MIR3616, MIR21, RNU1-52P, RNVU1-34, BRIP1, CYP24A1, PFDN4,
PPM1D, TUBD1, RPS6KB1, WFDC21P, TEX14, RAD51C, DOK5, APPBP2, PSMD6, HEATR6, BMP7, TRIM37, RNU6-623P, PSMD6-AS1, BCAS3, RN7SL606P, MT-TG, MT-ND3, MT-TR, MT-ND4L, MT-ND4, MT-CO3, MT-ATP6, MT-ATP8, MT-TK,
MT-TH, MT-TS2, MT-TL2, MT-ND5, MT-CO2, MT-TD, MT-TS1, MT-CO1, MT-TY, MT-TC, MT-TN, MT-TA, MT-TW, MT-ND2, MT-TM, MT-TQ, MT-TI, MT-ND1, MT-TL1, CA4, MT-ND6, MT-TE, MT-CYB, MT-RNR2, MT-TV,
MT-TT, MT-TP, MT-RNR1, MT-TF, SCARNA20, PSMD6-AS2, RNU4ATAC7P, RNU6-739P, RN7SL716P, LINC01522, RNU2-58P, ARFGEF2, LINC02875, TBX2-AS1, LINC01523, RNU7-92P, RN7SL800P, DLGAP1-AS2, TBX4, PRICKLE2, MIR4737, ID1, PRMT6, MIR3193, DLGAP1-AS1,
DCLRE1B, AP4B1, LINC00994, MALAT1, TBX2, MIR454, GPR37L1, KRT18, CXXC5-AS1, CXXC5, HIPK1, KRT8, HIPK1-AS1, BCAS2, ELF3-AS1, TRIM33, RNU6-518P, SIKE1, INTS2, GDF15, ADAMTS9-AS1, BCL2L15, MIR3189, PRICKLE2-AS2, LINC00885,
SCAANT1, MLPH, RNU6-384P, PPM1E, ZBTB7B, RNU6-347P, RNFT1, RNFT1-DT, LENEP, ELF3, ATP9A, RNU7-6P, THOC7, RNA5SP486, ADAMTS9, ADAMTS9-AS2, LINC01429, THOC7-AS1, PRICKLE2-AS3, LRRC25, SYNPR, MIR1204, RNU7-173P, SULF2, PVT1,
MRPS10, MIR6811, FLAD1, SMG8, MLXIP, BMP7-AS1, TTC6, FOXA1, RNU7-144P, HM13-AS1, CSDE1, MIR6740, MSMB, MIR301A, MIR5093, DDIT4-AS1, DDIT4, RNU7-195P, CCR7, ABHD11, GDPD1, LEO1, NFE2, COPZ1, CEACAM16,
MIR4654, PTPN22, CNOT8, RNF139, RNF139-DT, SKA2, SNTN, PRR11, MIR5684, MCL1, BICDL3P, FAXDC2, NRAS, TERF2, TMOD3, SLC17A7, NEAT1, PIH1D1, ALDH16A1, AMPD1, PTPRH, EIF4B, RN7SL432P, RN7SL734P, SUPT4H1,
JUNB, MIR4530, RSBN1, RN7SL265P, ZFP36, MARCHF10, SP1, MIR633, ECH1, C1QTNF6, NANOS3, STK11, SCARNA2, TMEM167B, PLEKHG2, SPATA2, MLLT11, MIR4258, NCOA4, RNVU1-6, PLEKHA4, MIR612, ST3GAL2, LINC01348, MIR378H,
BHLHE40-AS1, LINC01719, PPP1R15A, LINC01716, TAF13, RNY1P13, GRHL2, SBNO2, C19orf33, SSBP4, CEP15, YIF1B, TARS2, GATA1, GPRC5A, BHLHE40, LINC00964, SLC25A45, FRMD8, CKS1B, RN7SL549P, RNU7-52P, SHC1, IPPK, ACHE,
DENND2C, TSKU, NORAD, C1orf56, SERTAD3, MED13, JUND, KCNK6, PIEZO1, RNF114, MIR3188, ADAMTSL4-AS1, OLFML3, HES1, SACK1A, CDC42SE1, ANXA9, GABPB2, SLC25A25, NAIF1, PDE4A, IRF2BP1, CDC37, IQCN, LINC01977,
TRAF4, CALML5, MIR181C, SULT2B1, MIR181D, ELAPOR1, MIR4492, SERPINB1, CFAP276, LINC00963, ENSA, N4BP3, F11R, STX16, STX16-NPEPL1, DDX42, DNAJB6, TANC2, SDF2L1, UPK2, ZC3HAV1, BCL9L, JUP, MIR23A, TOR1AIP2,
HSH2D, KPNA2, EFCAB3, GUCA1B, MIR27A, BNIPL, KRT19, KRT15, MIR24-2, MIR548C, SLC7A13, RINT1, ZFP36L2, TOR1AIP1, RNU6-950P, CCDC57, CERS2, DOK7, CCDC47, PRDX2, KLF9, LINC01126, BBC3, ZNF79, WIPI1,
MINDY1, HNRNPL, PRUNE1, XBP1, ARL8A, TOR4A, KRTCAP2, STX1A, TRIM46, SNF8, UFSP1, SERTAD1, RASSF3, OLMALINC, NR2F6, EAPP, HDAC6, ZNF48, PGPEP1, RN7SL215P, ZNF629, MIR4645, RNU1-42P, RTEL1, STMN3,
SOCS2, TLCD1, RTEL1-TNFRSF6B, RNU6-884P, SNHG1, SNORD25, ZC3HAV1L, SLC3A2, TMEM120B, SOCS2-AS1, SNORA38B, SNORD26, SNORD27, SNORD28, SNORD30, SNORD22, MUC1, MIR6510, CCDC116, MIR92B, SEPTIN4, LINC01661, RNU6-23P, HNRNPA1, ARSG,
BANP, H4C4, CBX5, MIR3150BHG, TERC, CYB5B, JARID2-AS1, SIRT4, NEK8, ESR1, MYL6B, RNA5SP447, MIR3150B, AP1S1, JARID2, H3C4, SSTR3, UCHL5, RO60, SEMA3C, MIR614, MYO15B, NDUFS7, DPM2, RN7SL688P,
AP1G1, AP4E1, MED29, MAPKAPK3, RNF43, MIR1181, MIR3190, PAF1, LBHD1, GABARAPL2, LINC00173, CISH, RNASEH2A, UQCC3, SYT5, PRSS27, ACTRT3, HM13, HSPB1, YDJC, H2AC7, WWP1, MIR548A2, H2BC7, ESYT2,
THSD4, GFY, LGALS4, UBXN1, MYNN, MIR5094, TMEM86B, GASAL1, SCARNA18B, SNORA57, CSKMT, SLC16A6, PTH2, C11orf98, DEPDC1B, WDR74, RNU2-2, RNU6-29P, MIR301B, MYL11, FLT3LG, S100A10, TTC39A-AS1, CBX4, MIR130B,
CLDN3, TBC1D3P1-DHX40P1, PDZK1, HSD17B14, MIR1208, HRC, RNU1-27P, GET1, CCDC9, CLTC, ACBD4, ABHD2, TBC1D10B, LINC01762, PLCD3, SNORD4B, RN7SL197P, EPHA2, RMND5B, AMZ2, H4C5, SLC16A3, EPB41L1, HIP1, CA5A,
AP4B1-AS1, SNORD42A, SLC6A6, PLAAT2, KLF3, MYL6, COX8A, SAE1, KLF3-AS1, GIP, MYB, RN7SL600P, RNU4-1, ZC3H4, TMEM179B, MIR5009, PIP5K1C, TJP3, ZNF3, TMEM231, SNX27, IFT56, MIR6804, SCYL1, PSAP,
LINC02457, CHMP2A, MIR4653, RNU6-1111P, TRPM4, RNU4-2, RNU6-1088P, LRATD2, CCDC106, UBE2M, MIR4713HG, SNORD4A, MZF1-AS1, PCAT1, PDE4C, RARA, ESYT1, SP7, ZC3H10, CDC42EP4, MIR6748, CIB3, HJV, PUS7, ASPRV1,
RNU6-1224P, TRIM28, PSMD12, PEDS1, PEDS1-UBE2V1, PRSS22, TAF6L, RN7SL525P, ZNF581, ZNF580, ASIC4, GRB2, MIR1288, MIR3678, CELSR2, NRBP2, NAV2-AS2, TMEM223, MIR6807, TRDMT1, LATS1, THRSP, RPL41, MAPK6, DPM3,
OTUB1, HMGN1, ZKSCAN3, POLG2, MIR6514, HEXIM1, AP3S2, MIR6845, PIP5KL1, MYB-AS1, ACTB, HNRNPF, LINC01273, SERPINE1, PTPN6, DPY19L4, SNORD42B, RNU7-1, DBP, MIR4686, RN7SKP249, TXNDC2, SLC50A1, CHIT1, C12orf57,
LINC01353, ULK1, MAP1LC3B2, MIR200CHG, HDAC11-AS1, ZSCAN22, HDAC11, LAPTM4B, RNU6-45P, B4GALT5, MIR200C, CBFA2T3, COPS6, ZKSCAN1, TTC31, ZSCAN31, MIR141, KCTD14, CCDC142, SHFL, HDGF, SCARB1, MIR3064, CLCN3, NEK1,
STX5, MIR4736, RNU6-938P, AMN1, LINC00534, MIR5047, GRAMD1A, MTFR2, ZBTB45, MYPOP, CSTPP1, TH, LRRN4CL, ERICH6, PITPNC1, ABHD16B, OSGIN2, SYT12, MIR4284, CBX8, GAMT, RPL23A, KRT81, COQ4, ERICH6-AS1,
RN7SL513P, ATP13A3-DT, RN7SL473P, PCYT1A, TRUB2, KRT13, MDM2, LINC02067, RNU6-925P, RNU7-38P, HSPA5, RNU6-560P, PRX, BLVRB, SEPTIN1, H2BC6, LINC01476, CEP95, MYO18A, SRRT, JRK, DMXL2, LTBP4, CRNN, VGF,
SPIRE2, RN7SL39P, POLR2G, HELZ, RNA5SP124, SYTL2, MIDN, FANCA, SPTBN4, MTX1, MAFF, RNU6-491P, SCARNA12, MIR6886, CD22, PSCA, FAM174B, CD160, SNORA73B, TPD52L2, ASB13, THBS3, RAB34, OCEL1, SNORA73A,
TFRC, NFIC, C20orf181, ISYNA1, MAD2L1BP, MIR25, GTPBP2, ZSCAN21, MIR93, RNU7-111P, SNHG3, MIR1469, RCC1, LINC02874, LINC00592, DNPEP, PRCC, IKBKG, MIR106B, MIR101-2, COX4I2, RAB8A, TRIP10, SYNGAP1, CUTA,
PUF60, CT62, GPR108, DDX5, MILR1, RNU1-28P, CLDN4, C10orf95, MIR6787, ATP5F1D, FOXA3, EXOC3L4, MIR548AA2, ACTN4, LHFPL3-AS2, EGLN3, RNY4P16, YJU2, SARS1, MIR6791, H4C2, PHB2, RN7SL836P, RNU6-927P, RN7SL346P,
MIR6806, EMG1, SPTSSA, LSM4, EML2, C10orf95-AS1, NRARP, LASP1, CDH1, DTWD1, FAM227B, MRPL53, PTP4A2, NAB2, SDE2, RNA5SP429, YPEL3, LINC00511, C1orf116, PFKFB2, MIR6854, NEMP1, MRPL40, BSG, ATP13A3,
ANGPTL6, RNU6-1105P, EFNA1, SYMPK, SNORD3J, HIBCH, BTG2-DT, PKP4-AS1, LINC02399, NOL11, EEIG1, TOR2A, UGCG, CBARP, HOXB2, CASC19, MIR142, BTG2, DNAAF3, PLPPR2, SCG3, RNU1-58P, INTS5, TFF1, HOXB-AS1,
BCL3, RNU4ATAC, NAPSA, FHL3, EIF4A2, MIR6875, RNU6-510P, IL2RB, MIR6124, SLC25A19, TASOR2, RNU6-1261P, NXF1, SLC25A24, NUMBL, SF3A3, VIRMA, B4GALT7, LINC02453, EML2-AS1, NDUFC2-KCTD14, UBE2H, PDCD4, DMPK, ZNF784,
TRIP6, ZC3HC1, H2BC8, RNU6-118P, LINC01816, ATP8B4, TFR2, INPP1, MIR4505, RNU6-702P, PP2D1, GIPR, ICAM5, CATSPERG, PCBP2, SLC1A5, DGCR8, SALL4, MYO5C, RNU5A-1, SCD, H2AC8, SRRM2, NDUFC2, CA11,
H4C1, DCST2, PDCD4-AS1, SLC27A2, RESF1, DCST1, KEAP1, NR4A3, NECAB1, HOXB-AS3, ARRB1, LINC02038, PHF1, FTH1, TBL2, TMEM64, TNRC18, TNNT1, SRRM2-AS1, HOXB1, SH2B1, RPEL1, MZF1, TUFM, MAN1A2,
H3C2, S100A11, TSTD1, FOS, MIR5188, TNNI3, VPS25, SNORA24B, NR2F2-AS1, USP8, SNORD2, MIR4429, CIRBP, PPP1R14B, ST7-OT4, ST7, CCDC97, SMAD3, H3C1, DAZAP2, ST7-AS1, PTRH1, MIR6802, RNA5SP55, TMED9,
PLXNB1, PROSER2-AS1, GDPD3, C11orf86, MIR330, CTSS, VPS37B, PYGO2, MIR548O, DGKA, NOS3, FKBP2, FEM1A, LINC01559, PPAN-P2RY11, MIR326, MIR635, KLF1, RNU6ATAC41P, CHD4, GADD45A, PPAN, EHD1, LBHD2, SLC2A1-DT,
RIPK2, SLC2A1, UBC, KCNH2, AP4M1, H2AC4, UTP11, TBX6, ICAM4, GOLPH3, MIR4662B, GZMM, P3H4, DMWD, U2AF2, MIDEAS, DAZAP1, LINC00698, MIR146B, MRPL24, ZNF627, FXYD1, PARP16, LINC01970, FKBP10,
LBX2-AS1, SEMA4B, MCM7, A1BG-AS1, RPL18, IER5, FCSK, ELOF1, HSPA1B, RNU4-13P, RNU6-147P, ARHGEF10L, SPHK2, LBX2, PRR13, SLC25A42, PLA2G6, RNU6-59P, NR2F2, BRWD1, HNRNPK, IGHMBP2, MRPL21, RMI1, C8orf33,
HIVEP1, SUOX, TMPO, SPINK4, MIR6125, PLCB3, USP15, SNORA59A, FTL, TXN2, COTL1, LINC01270, RN7SL756P, MIR7-1, FLYWCH2, PHTF1, ORAI2, G6PD, SHISA7, H1-1, GMPPA, MIR1248, SMIM5, SNORA81, RBCK1,
RNU6-454P, LINC01841, ADGRE5, PPARG, PRKAB1, INAFM1, KRT80, PBX2, SETDB1, SLC68A1, PYM1, DECR1, NELFB, YEATS4, SNORD105, TENT5C, LINC02901, MIR6088, MIR3122, PHF19, TAFA2, SLC16A5, LGI4, TSPOAP1, KLF16,
TMPRSS3, LINC01431, TMA7, METTL27, SNORA63, TSC22D2, MIR148B, STARD3, SNHG32, AMZ1, ZNF335, CCDC51, NHERF1, MIR3615, C3, TYW2, RNU5B-1, DSCAM-AS1, TMPO-AS1, KMT2A, AGER, LINC01962, THAP7, UNK, SNORA4,
RNU6-195P, ST6GALNAC4, FXYD7, MIR4738, THAP7-AS1, TRIM7, FANCC, CASS4, RNPEP, SNORD48, PLA2G1B, EIF1AD, AHCYL1, MIR3128, BANF1, CUEDC2, H3-3B, TMEM205, COL18A1, UNC119, ITGB1, MIR4721, KCNN4, FAM9C, HOXB-AS2,
ABCA7, MAGI3, ZBTB3, KAT2B, AGPAT1, RNF5, MIR6833, MYL12A, MIR223, MIR3618, RAB3D, SLC6A9, RAMP2-AS1, ATF6, DNASE2, TSPAN10, SLC35G6, SACK1E, NPAS4, CXCR5, STPG3-AS1, GCDH, CUL9, SLC2A8, CYP11B1,
MIR1306, RPS16, HSP90AB1, TMT1A, NBN, TCAP, P2RX6, RNU7-107P, RARA-AS1, RNA5SP84, SNAI1, PREX1, MIR4766, LINC01711, NXT1, LINC00886, LEKR1, SH3BP5, TMEM41A, PXT1, KCTD20, ATOSA, RTN2, VPS35L, C6orf47-AS1,
MIR192, C6orf47, SERPINA3, SLC25A17, RN7SL448P, IKZF4, RNU6-1062P, SPATS2L, ERLN, COL4A2-AS1, SUPT5H, SWSAP1, ATF4, GOLGA2, SEC11A, PPIL2, SNORD52, ABALON, MIR194-2, TUBB3, FAM3A, CHASERR, PER1, TMOD1, UBE2T,
RN7SL391P, NOL12, HOMER2, RAMAC, ZKSCAN5, H2BC5, PLAAT3, FOXN1, MIR6721, STXBP5, PCGF1, ZER1, UBR5, ERCC1, PPM1N, GPRC5D-AS1, PNMT, STXBP5-AS1, VASP, LINC02912, A1BG, SREBF1, MAFK, BAX, GZF1,
ZBTB4, POLR3C, RNF115, POLR2A, DYNC2I1, TNFRSF1A, DPEP2, PIK3CG, ECM1, SRSF3, RNU6-339P, FCHO1, UBASH3A, LRIG2, RRP15, SNORD105B, CALML3, ZNF385A, MIR6887, CST6, ADARB1, LGALS1, PRRG2, TBC1D2, TRIB3,
TFAP2C, SNORA65, PCF11, CCDC159, LINC01094, MIR4672, SWI5, MIR3925, CDC42BPG, RAMP2, CD55, ZBTB46, COL18A1-AS2, IER2, CLMB, ARMC7, GMPR, STX10, MIR8085, PLEKHF2, RNU6-796P, QNG1, MOSPD3, HOXC10, VAMP2,
HEXIM2, SERTAD2, SPPL2A, CNN2, ANKRD2, SLC33A1, STPG3, MIR4669, CSRNP1, ISOC2, MIR642A, LRRC61, FOSB, HBP1, ZC3H7A, RAB5B, HOXC-AS3, CDC42EP1, TMEM198, GPR84, VEGFB, H1-4, CLDND2, SYT6, MIR4714,
PMEL, MC1R, ACTR3C, CHPF, TBC1D13, ETFB, RPL37, ZNF592, TRIM41, ZNF771, HMGN4, MIR4648, DEDD2, ZNF526, PTRH2, SLC27A5, EPHB4, ATP8B1, RN7SL230P, MIR4638, MIR4732, VIL1, GPR4, OPA3, CLIP2,
PROCA1, SLC9A1, BMS1, CSNK1D, ZCCHC8, AK1, VMP1, RHOD, MIR144, LINC00887, CCDC187, UGT1A6, DUSP12, NANS, WDR89, CALML3-AS1, SRF, MIR451A, ZGLP1, KLHDC10, IREB2, LINC00677, METTL9, BCR, SNORD72,
GPSM3, EPPK1, LIMA1, MAG, MIR661, USF1, ATRIP, BCAN, HSPA1A, ZSCAN16, FAM20B, LNPEP, WNK4, RN7SL697P, ZNF394, MAPK3, MIR194-2HG, GATAD2A, BABAM1, MOGS, TMSB4X, BATF, CSNK2B, RNU6-2, SPAAR,
CIRBP-AS1, BCL7B, NHP2, SLC12A9, GNAQ, LINC00311, MIR6803, NFIL3, EGLN3-AS1, RPS19BP1, H2BC3, SPACA4, HSPA1L, ATF1, RSRC2, TLCD5, TMEM259, RBBP5, NDUFB9, EGFL8, AGAP2, MIR6737, CRTC2, CREB3L4, APOC1,
TNFAIP2, PPP1R12B, CYB561, KNTC1, DUS2, CASP8, ROCK2, MIR7109, TMEM242, P2RY11, LINC02525, ACTL6B, USE1, SLC39A1, TRIM56, ITPKC, HOOK2, DAPK1, BAG6, ABHD17A, ELOVL5, SELPLG, TBC1D14, GGPS1, RNF19A,
GPANK1, NCOA7-AS1, FLOT2, HPS1, LY6K, VIM, RNA5SP44, TLX2, MIR3175, COX6C, APOM, TUT1, ARID4B, H3C6, PTGES3, H3C3, TATDN1, MIR10A, HOXB4, SLC10A3, UBL4A, LTO1, RNU7-18P, LINC00626, CADPS,
TSPAN31, RN7SL170P, RNU6-817P, NANOS2, PEX13, CIMIP2A, TRAPPC14, USP50, MIR4658, NKG7, CNPY4, RNA5SP239, RNU6-1020P, RNU2-46P, ATP1B3, SLC29A1, GANAB, SLC61A1, MIR6501, NES, RN7SL420P, HNF1A, TAF6, BRWD1-AS1, WT1-AS,
LAMTOR5, WT1, CP, YWHAG, COQ8B, GP9, ENG, TSPOAP1-AS1, ATP1A1-AS1, RILPL2, ARID3A, TIGD3, RN7SL480P, TTC16, ZNF251, MIR7846, MKRN1, TOP3B, TNFRSF1B, CMBL, MIR4647, TOR1B, CHD2, MIR4729, TIPARP,
LINC00578, PUS10, ZBED10P, RNU6-1013P, DHX40, TMEM184A, RPRD2, SPACDR, SLC12A9-AS1, SALL2, GAPVD1, ZNF497, MCFD2, DTL, MAT2A, CRKL, INTS7, ISG20L2, NOSIP, RPL12, TMED6, OR2V2, GATAD1, LRSAM1, SIX5,
LPCAT1, FXYD3, RSPH9
